GO term: viral life cycle
Species: Macaca mulatta
Database: Gene Ontology annotations
Description: A set of processes which all viruses follow to ensure survival; includes attachment and entry of the virus particle, decoding of genome information, translation of viral mRNA by host ribosomes, genome replication, and assembly and release of viral particles containing the genome.
Identifier: GO:0019058
Parent terms: is a viral process
Child terms with annotated genes: virion attachment to host cell (9); virion assembly (34); virus maturation (2); viral release from host cell (26); viral genome replication (7); symbiont entry into host cell (46); intracellular transport of virus (3)
Aspect: biological process
Evidence codes: IEA electronic annotation

Genes annotated directly (2):
- FURIN (furin, paired basic amino acid cleaving enzyme): involved in, IEA
- PCSK5 (proprotein convertase subtilisin/kexin type 5): involved in, IEA

Further genes annotated to more specific terms (98):
A0A1D5QC84, A0A1D5QK65, A0A5F8A5R9, A0A5F8A6J7, ACE2, AGTR1, APOE, ARL8B, AVP, AVPR1B, AXL, BICD1, CAV2, CD209, CD209L2, CD4, CD55, CHMP1B, CHMP2A, CHMP2B, CHMP3, CHMP4A, CHMP4B, CHMP4C, CHMP5,
CHMP6, CHMP7, CLDN1, CLDN6, CLEC4G, CLEC5A, CR2, CTSB, CTSL, DDB1, DDX6, EPS15, GAS6, GPR15, GRK2, HSP90AB1, HYAL2, ICAM1, INSR, ITCH, ITGAV, ITGB3, JPT2, KPNA2, LOC114669717,
LOC714190, LRRC15, LRSAM1, MVB12A, MVB12B, MYH10, MYH9, NECTIN1, NECTIN2, NECTIN3, NECTIN4, NPC1, NRP1, PC, PCBP1, PCBP2, PCBP3, PDCD6IP, PHB1, PIKFYVE, PVR, RAB1A, RAB1B, RAB7A, SIGLEC1,
SLC3A2, SMPD1, SNTB2, TBC1D20, TM9SF1, TMPRSS2, TPCN1, TPCN2, TSG101, USP6NL, VAPA, VAPB, VCP, VPS28, VPS37A, VPS37B, VPS37C, VPS4A, VPS4B, WWP1, WWP2, ZNF502, ZNF639
